Organism: Rattus norvegicus
Source: MSigDB C2, Enrichment Map gene sets
Note: members projected from human orthologs

Genes (7):
- Cdh1 (cadherin 1)
- Ctbp1 (C-terminal binding protein 1)
- Nos1 (nitric oxide synthase 1)
- Sae1 (SUMO1 activating enzyme subunit 1)
- Uba2 (ubiquitin-like modifier activating enzyme 2)
- Ube2i (ubiquitin-conjugating enzyme E2I)
- Zeb1 (zinc finger E-box binding homeobox 1)

Pathway: BIOCARTA_CTBP1_PATHWAY
